Cyamopsis tetragonoloba: curated Gene Ontology annotations
Source: UniProt-GOA
Evidence codes: EXP inferred from experiment

glucomannan 4-beta-mannosyltransferase activity (molecular function, GO:0047259)
- ManS (Glucomannan 4-beta-mannosyltransferase 1): enables, EXP PMID:14726589

Golgi membrane (cellular component, GO:0000139)
- ManS: located in, EXP PMID:14726589
